Organism: Homo sapiens
Source: Gene Ontology annotations
Aspect: biological process
Evidence codes: IEA electronic annotation; ISS sequence or structural similarity

Genes annotated directly (4):
- ADAM17 (ADAM metallopeptidase domain 17): involved in, IEA; ISS PMID:10433800
- LIG4 (DNA ligase 4): involved in, ISS
- RAG1 (recombination activating 1): involved in, ISS
- RAG2 (recombination activating 2): involved in, ISS

Genes annotated directly: involved in, ISS; IEA (8):
ZFP36L2, FADD, MR1, RIPK3, GLI3, RABL3, ZFP36L1, SHH

Further genes annotated to more specific terms (24):
- NFATC3 (nuclear factor of activated T cells 3)
- PSMA6 (proteasome 20S subunit alpha 6)
- CD3E (CD3 epsilon subunit of T-cell receptor complex)
- CD3D (CD3 delta subunit of T-cell receptor complex)
- CCR7 (C-C motif chemokine receptor 7)
- PSMA1 (proteasome 20S subunit alpha 1)
- PSMA3 (proteasome 20S subunit alpha 3)
- JAG2 (jagged canonical Notch ligand 2)
- PSMB1 (proteasome 20S subunit beta 1)
- PSMB4 (proteasome 20S subunit beta 4)
- PSMB9 (proteasome 20S subunit beta 9)
- PSMA2 (proteasome 20S subunit alpha 2)
- PSMB3 (proteasome 20S subunit beta 3)
- PTPRC (protein tyrosine phosphatase receptor type C)
- PSMA5 (proteasome 20S subunit alpha 5)
- AIRE (autoimmune regulator)
- CCR6 (C-C motif chemokine receptor 6)
- PSMA4 (proteasome 20S subunit alpha 4)
- PSMA7 (proteasome 20S subunit alpha 7)
- PSMB2 (proteasome 20S subunit beta 2)
- ZAP70 (zeta chain of T cell receptor associated protein kinase 70)
- PSMB10 (proteasome 20S subunit beta 10)
- CD3G (CD3 gamma subunit of T-cell receptor complex)
- PSMB11 (proteasome subunit beta 11)

GO term: T cell differentiation in thymus
The process in which a precursor cell type acquires the specialized features of a T cell via a differentiation pathway dependent upon transit through the thymus.
Identifier: GO:0033077
Synonyms: thymic T cell differentiation; thymocyte cell differentiation; thymocyte differentiation
Parent terms: is a T cell differentiation
Child terms with annotated genes: thymic T cell selection (24); DN2 thymocyte differentiation (2); DN3 thymocyte differentiation (1); DN4 thymocyte differentiation (1)
